Set: MP_DILATED_DISTAL_CONVOLUTED_TUBULE
Species: Mus musculus
Database: MSigDB 2026.2.Mm, Mammalian Phenotype Ontology
Description: stretched or widened aperture of the luminal space of one or more of the distal convoluted kidney tubules
Exact source: MP:0009051

Members (7):
- Fgfr2 (fibroblast growth factor receptor 2)
- Nphp3 (nephronophthisis 3 (adolescent))
- Bcl2 (B cell leukemia/lymphoma 2)
- Nphs1 (nephrosis 1, nephrin)
- Wwtr1 (WW domain containing transcription regulator 1)
- Hsd11b2 (hydroxysteroid 11-beta dehydrogenase 2)
- Clcnkb (chloride channel, voltage-sensitive Kb)
